Phagocyte
Homo sapiens, miEAA, Published cell specific mature

microRNAs (7):
- hsa-miR-1538
- hsa-miR-2467-5p
- hsa-miR-3127-5p
- hsa-miR-4434
- hsa-miR-4752
- hsa-miR-7152-3p
- hsa-miR-922
